OVOL2 (ovo like zinc finger 2)
Homo sapiens, ChEA3, Enrichr query co-occurrence library

Content: the 300 genes that most often appear with the factor in gene lists submitted for enrichment analysis

Co-occurring genes (298):
EPCAM, FZR1, CHEK2, GRHL2, HOOK1, CLDN7, ELF3, PRSS8, RAB25, ESRP1, AURKB, CLDN3, SPINT1, HOOK2, ST14, TMEM125, LAD1, EGR1, FOXA1, BHLHE40, MAL2, PTP4A3, SPINT2, KRT19, ERBB3,
CGN, CHD6, KRT18, TESC, NCOA3, CELSR1, FOS, KRT8, GATA3, WFDC2, AP1M2, LAMC2, GRB7, BSPRY, CBLC, SERPINB8, CLDN4, KLF4, TJP3, TMPRSS2, PXDN, DSP, MAPK13, TINAGL1, CCND1,
MLF2, CDC50B, VSIG2, PRR15L, RAB17, IRF6, CSTB, OVOL1, SCNN1A, TFAP2C, MARVELD3, GDF15, CYP1B1, KLF5, MYO5B, TXNIP, RBM47, LEF1, PERP, BIK, EFNA1, CORO2A, SGK3, ARHGEF16, FOXA3,
KCNK1, EPN3, REXO2, ASS1, TFCP2L1, LYPD6B, PLPPR3, BMP7, CA2, BCL11A, MEIS2, SLC27A2, PKP2, TMEM54, ESRP2, MYB, SOX2, LRIG1, KRT7, FOXA2, LGALS12, BMP2, CADPS2, DLEC1, RIPK4,
CDKN1A, CDCP1, TRIB3, SEL1L3, COBL, IGFBP3, CDH15, MAP7, KIT, ATP2C2, OCLN, CXCR4, MLPH, ATF3, PKP3, PPARG, ADM, PROM1, IRX2, WWC1, ALDH1A3, FOXQ1, FZD9, RHOU, MYO5C,
PPL, TACSTD2, PKN1, EHF, KDF1, IGSF9, LGALSL, STARD10, MPZL2, INSM1, CYP26A1, ID3, FGFR2, TMPRSS4, JAG1, FXYD3, SOX9, CRB3, MRTFA, GALNT3, FA2H, SDC4, CACNA1A, LAMB3, LSR,
CCN1, DDIT4, ID1, TPD52, FGFR3, DUSP6, RET, POLR2D, DDR2, TFAP2A, STC2, JUP, IGFBP2, WNT7B, KRTCAP3, SGK1, LLGL2, FOXC1, LPAR1, RHPN2, GATD3, PRNP, SALL4, TNNT1, EFNB2,
PPM1H, LRATD2, SLC30A3, S100G, PLS1, BCL11B, ID2, ITGB4, EGR3, DUSP12, PREX1, MT2A, PPP1R1B, LHX2, EPHA1, EOMES, SATB2, F11R, BCAR3, APOE, TOX3, TSPAN8, MARVELD2, S100A11P1, FRAS1,
NR2F2, EFHD1, MECOM, USP43, GPRC5A, SATB1, TGFA, ITM2C, MLXIPL, ETV5, NMU, PAK6, CNTNAP2, ATP8B1, TMC4, TWIST1, SOCS2, OLFM1, DLL1, LIPG, FERMT1, FLRT3, EGLN3, CKB, IGFBP5,
SACK1H, MYH7B, TSPAN1, CAMK2N1, CADM1, TPM1, GPC4, PCDH1, IGSF3, NAV2, FZD2, SEMA6A, DSC3, SEMA3F, OSER1, F2RL1, EPHA4, GJA1, SOAT2, SH3RF2, FHL2, BAIAP2L1, PCDHB16, EFEMP1, MEIS1,
KCNK12, PDGFRA, EBF3, CYP2S1, XK, RASD1, SIX1, KLF6, ONECUT2, SERPINE2, ESPN, IFITM1, RIPPLY3, PLPP2, OTX2, GATA6, RORA, CASZ1, CXCL10, MOXD1, THBS1, NNAT, ANXA3, KCNK5, NELL2,
HEY1, COL1A1, LRATD1, BAMBI, PMEPA1, EEF1A2, CCN2, PRKCSH, NFIB, PRSS16, LAMA4, TC2N, CEBPB, SOWAHB, NUAK1, GPRC5C, ISL1, SLC7A8, SMIM29, PAPSS2, NR4A2, IRX3, CA4
